Organism: Homo sapiens
Source: Harmonizome dataset GO Cellular Component Annotations 2015
Set type: cellular component

Genes (47):
ADD3 AKAP8 AURKC BAZ1B BRCA1 BRD4 CDK2 CDX2 CHAMP1 CHEK1 CHMP1A CTCF DMC1 FANCD2 H1-6 H2AX HMGB1 HMGB2 HORMAD1 KIFAP3 L3MBTL1 LIG4 LRPPRC MACROH2A1 MKI67
NCAPD2 NEK2 NIFK NOL6 P3H4 PES1 RAD51 RCC1 RGS12 RRS1 SETMAR SMARCA5 SMC1A SMC2 SUN2 SUV39H1 TOP2A TOP3B TOPBP1 TTN TUBG1 XRCC4

Gene set: condensed chromosome
A highly compacted molecule of DNA and associated proteins resulting in a cytologically distinct structure. (Gene Ontology, GO_0000793)
Link: http://amigo.geneontology.org/amigo/term/GO:0000793
